Organism: Rattus norvegicus
Source: miEAA, GO Annotations indirect mature

microRNAs (7):
rno-miR-134-5p, rno-miR-10b-5p, rno-let-7d-5p, rno-miR-195-5p, rno-miR-206-3p, rno-miR-124-3p, rno-miR-376b-5p

microRNA set: cellular response to norepinephrine stimulus (GO:0071874)
